Phenotype: Cerebellar atrophy (part 2 of 2)
Species: Homo sapiens
Database: Human Phenotype Ontology gene annotations
Description: Cerebellar atrophy is defined as a cerebellum with initially normal structures, in a posterior fossa with normal size, which displays enlarged fissures (interfolial spaces) in comparison to the foliae secondary to loss of tissue. Cerebellar atrophy implies irreversible loss of tissue and result from an ongoing progressive disease until a final stage is reached or a single injury, e.g. an intoxication or infectious event.
Identifier: HP:0001272
Synonyms: Atrophic cerebellum; Degeneration of cerebellum
Parent terms: is a Abnormal cerebellum morphology
Child terms with annotated genes: Cerebellar vermis atrophy (66); Pontocerebellar atrophy (9); Spinocerebellar atrophy (3); Cerebellar cortical atrophy (9); Cerebellar Purkinje layer atrophy (2); Diffuse cerebellar atrophy (22)

Genes with this phenotype in their diseases, continued:
- MORC2: developmental delay, impaired growth, dysmorphic facies, and axonal neuropathy (OMIM:619090, 2/21); Autosomal dominant Charcot-Marie-Tooth disease type 2Z (ORPHA:466768, very rare)
- MRE11 (MRE11 double strand break repair nuclease): Ataxia-telangiectasia-like disorder (ORPHA:251347, frequent); ataxia-telangiectasia-like disorder 1 (OMIM:604391)
- MRM2: mitochondrial DNA depletion syndrome 17 (OMIM:618567, 1/1)
- MRPS34: combined oxidative phosphorylation deficiency 32 (OMIM:617664, 1/6)
- MSL2: Karayol-Borroto-Haghshenas neurodevelopmental syndrome (OMIM:620985, 1/1)
- MT-ATP6: Isolated ATP synthase deficiency (ORPHA:254913, occasional)
- MT-ATP8: Isolated ATP synthase deficiency (ORPHA:254913, occasional)
- MTHFS: neurodevelopmental disorder with microcephaly, epilepsy, and hypomyelination (OMIM:618367, 1/2)
- MVK: mevalonic aciduria (OMIM:610377, 3/3)
- MYH3: Freeman-Sheldon syndrome (OMIM:193700)
- NADK2: progressive encephalopathy with leukodystrophy due to DECR deficiency (OMIM:616034, 1/1); Progressive encephalopathy with leukodystrophy due to DECR deficiency (ORPHA:431361, frequent)
- NALCN: congenital contractures of the limbs and face, hypotonia, and developmental delay (OMIM:616266, 3/10)
- NARS2: combined oxidative phosphorylation defect type 24 (OMIM:616239)
- NAXE: NAD(P)HX epimerase deficiency (ORPHA:555407, occasional)
- NDE1: Lissencephaly syndrome, Norman-Roberts type (ORPHA:89844, occasional)
- NDUFA1: mitochondrial complex I deficiency, nuclear type 12 (OMIM:301020, 1/3)
- NDUFA13: mitochondrial complex I deficiency, nuclear type 28 (OMIM:618249, 1/2)
- NDUFA8: mitochondrial complex I deficiency, nuclear type 37 (OMIM:619272, 1/1)
- NDUFA9: mitochondrial complex I deficiency, nuclear type 26 (OMIM:618247, 1/1)
- NDUFAF4: mitochondrial complex I deficiency, nuclear type 15 (OMIM:618237, 1/1)
- NDUFS1: mitochondrial complex I deficiency, nuclear type 5 (OMIM:618226)
- NDUFS4: mitochondrial complex I deficiency, nuclear type 1 (OMIM:252010)
- NEUROD2: Early infantile developmental and epileptic encephalopathy (ORPHA:1934, occasional)
- NFASC: neurodevelopmental disorder with central and peripheral motor dysfunction (OMIM:618356, very rare)
- NGLY1: Alacrimia-choreoathetosis-liver dysfunction syndrome (ORPHA:404454, frequent)
- NKX6-2: spastic ataxia 8, autosomal recessive, with hypomyelinating leukodystrophy (OMIM:617560, 4/6); NKX6-2-related autosomal recessive hypomyelinating leukodystrophy (ORPHA:527497, occasional)
- NMNAT1: spondyloepiphyseal dysplasia, sensorineural hearing loss, impaired intellectual development, and leber congenital amaurosis (OMIM:619260, 2/4)
- NODAL: heterotaxy, visceral, 5, autosomal (OMIM:270100, 1/14)
- NOP56: spinocerebellar ataxia type 36 (OMIM:614153, 14/14)
- NOTCH3 (notch receptor 3): autosomal recessive cerebral arteriopathy with subcortical infarcts and leukoencephalopathy 1 (OMIM:621295, 1/1)
- NPTX1: spinocerebellar ataxia 50 (OMIM:620158, 5/12)
- NUP214 (nucleoporin 214): encephalopathy, acute, infection-induced, susceptibility to, 9 (OMIM:618426)
- OPA1: Autosomal dominant optic atrophy, classic form (ORPHA:98673, very rare); Behr syndrome (OMIM:210000, 2/5)
- OPA3 (outer mitochondrial membrane lipid metabolism regulator OPA3): Autosomal dominant optic atrophy and cataract (ORPHA:67036, frequent)
- OSGEP: Galloway-Mowat syndrome 3 (OMIM:617729)
- PACS1: Schuurs-Hoeijmakers syndrome (ORPHA:329224, occasional)
- PCLO: pontocerebellar hypoplasia type 3 (OMIM:608027, 1/1)
- PCNA: PCNA-related progressive neurodegenerative photosensitivity syndrome (ORPHA:438134, occasional); ataxia-telangiectasia-like disorder 2 (OMIM:615919, 1/1)
- PDYN: spinocerebellar ataxia type 23 (OMIM:610245, 1/1)
- PEX10: peroxisome biogenesis disorder 6B (OMIM:614871, 3/3)
- PEX16: peroxisome biogenesis disorder 8B (OMIM:614877, 1/4)
- PEX2: peroxisome biogenesis disorder 5A (Zellweger) (OMIM:614866, 1/4); peroxisome biogenesis disorder 5B (OMIM:614867)
- PGBD5: neurodevelopmental disorder with seizures, hypotonia, and variable spasticity (OMIM:621482, 4/7)
- PI4KA: Gastrointestinal Defects and Immunodeficiency Syndrome 2 (OMIM:619708)
- PIGA: NEURODEVELOPMENTAL DISORDER WITH EPILEPSY AND HEMOCHROMATOSIS (OMIM:301072, 3/6); multiple congenital anomalies-hypotonia-seizures syndrome 2 (OMIM:300868, 1/1)
- PIGG: Early-onset epilepsy-intellectual disability-brain anomalies syndrome (ORPHA:488635, occasional)
- PIGK: neurodevelopmental disorder with hypotonia and cerebellar atrophy, with or without seizures (OMIM:618879, 10/12)
- PIGN: multiple congenital anomalies-hypotonia-seizures syndrome 1 (OMIM:614080, occasional); Multiple congenital anomalies-hypotonia-seizures syndrome (ORPHA:280633, occasional)
- PIGP: Early infantile developmental and epileptic encephalopathy (ORPHA:1934, occasional)
- PIGQ: Early infantile developmental and epileptic encephalopathy (ORPHA:1934, occasional)
- PIGS: glycosylphosphatidylinositol biosynthesis defect 18 (OMIM:618143, 2/4)
- PIGT (phosphatidylinositol glycan anchor biosynthesis class T): multiple congenital anomalies-hypotonia-seizures syndrome 3 (OMIM:615398, 2/4); Intellectual disability-seizures-hypophosphatasia-ophthalmic-skeletal anomalies syndrome (ORPHA:369837, occasional)
- PIGU: glycosylphosphatidylinositol biosynthesis defect 21 (OMIM:618590, 1/5)
- PIK3R5: ataxia with oculomotor apraxia type 3 (OMIM:615217, 3/3)
- PITRM1: spinocerebellar ataxia, autosomal recessive 30 (OMIM:619405, 4/6)
- PLA2G6: neurodegeneration with brain iron accumulation 2B (OMIM:610217); PLA2G6-related neurodegeneration, infantile-onset (ORPHA:35069, very frequent); neurodegeneration with brain iron accumulation 2A (OMIM:256600, 1/1)
- PLCH1: holoprosencephaly 14 (OMIM:619895, 1/4)
- PLD3: spinocerebellar ataxia 46 (OMIM:617770)
- PLK4: microcephaly and chorioretinopathy 2 (OMIM:616171)
- PMM2: PMM2-congenital disorder of glycosylation (OMIM:212065, 1/3)
- PMPCA: Autosomal recessive cerebelloparenchymal disorder type 3 (ORPHA:1170, frequent)
- PMPCB: multiple mitochondrial dysfunctions syndrome 6 (OMIM:617954, 3/5)
- PNKP (polynucleotide kinase 3'-phosphatase): ataxia - oculomotor apraxia type 4 (OMIM:616267, 11/11); Early infantile developmental and epileptic encephalopathy (ORPHA:1934, occasional); microcephaly, seizures, and developmental delay (OMIM:613402, 2/2)
- PNPLA6: Autosomal recessive spastic paraplegia type 39 (ORPHA:139480, occasional); Boucher-Neuhauser syndrome (OMIM:215470, 10/10); hereditary spastic paraplegia 39 (OMIM:612020, occasional)
- PNPT1: spinocerebellar ataxia type 25 (OMIM:608703, 9/10)
- POGZ: White-Sutton syndrome (ORPHA:468678, very rare)
- POLA1: X-linked intellectual disability, van Esch type (OMIM:301030, 1/9)
- POLG: Autosomal dominant progressive external ophthalmoplegia (ORPHA:254892, occasional); progressive external ophthalmoplegia with mitochondrial DNA deletions, autosomal recessive 1 (OMIM:258450, 1/1); Autosomal recessive progressive external ophthalmoplegia (ORPHA:254886, occasional); 1 more
- POLG2: mitochondrial dna depletion syndrome 16B (neuroophthalmic type) (OMIM:619425, 1/1); Autosomal dominant progressive external ophthalmoplegia (ORPHA:254892, occasional); progressive external ophthalmoplegia with mitochondrial DNA deletions, autosomal dominant 4 (OMIM:610131, occasional)
- POLR1A: leukodystrophy, hypomyelinating, 27 (OMIM:620675, 4/4)
- POLR1C: leukodystrophy, hypomyelinating, 11 (OMIM:616494, 5/8)
- POLR3A: leukodystrophy, hypomyelinating, 7, with or without oligodontia and/or hypogonadotropic hypogonadism (OMIM:607694)
- POLR3B: leukodystrophy, hypomyelinating, 8, with or without oligodontia and/or hypogonadotropic hypogonadism (OMIM:614381, 5/5); Charcot-Marie-Tooth disease, demyelinating, IIA 1I (OMIM:619742, 1/6); leukodystrophy, hypomyelinating, 7, with or without oligodontia and/or hypogonadotropic hypogonadism (OMIM:607694)
- POLR3K: leukodystrophy, hypomyelinating, 21 (OMIM:619310, 2/2)
- POMT1: Congenital muscular dystrophy without intellectual disability (ORPHA:370980, frequent)
- PPIB: Autosomal dominant optic atrophy, classic form (ORPHA:98673, very rare)
- PPP2R2B: spinocerebellar ataxia type 12 (OMIM:604326); Spinocerebellar ataxia type 12 (ORPHA:98762, frequent)
- PRDX3: spinocerebellar ataxia, autosomal recessive 32 (OMIM:619862, 5/5)
- PRKCG: spinocerebellar ataxia type 14 (OMIM:605361)
- PRNP: Huntington disease-like 1 (ORPHA:157941, occasional); Gerstmann-Straussler-Scheinker syndrome (OMIM:137440)
- PRRT2: Familial or sporadic hemiplegic migraine (ORPHA:569, occasional)
- PRUNE1: neurodevelopmental disorder with microcephaly, hypotonia, and variable brain anomalies (OMIM:617481, 2/13); PRUNE1-related neurological syndrome (ORPHA:544469, frequent)
- PTPMT1: neurodevelopmental disorder with ataxia and brain abnormalities (OMIM:621199, 3/5)
- PTRH2: neurologic, endocrine, and pancreatic disease, multisystem, infantile-onset 1 (OMIM:616263, 2/2)
- RAB3A: Spinocerebellar ataxia 52 (OMIM:621535, 21/21)
- RARS2: pontocerebellar hypoplasia type 6 (OMIM:611523, 2/3)
- RBL2: Brunet-Wagner neurodevelopmental syndrome (OMIM:619690, 1/2)
- RCC1: infection-induced acute-onset axonal neuropathy (OMIM:621333, 5/14)
- RELN: Lissencephaly syndrome, Norman-Roberts type (ORPHA:89844, occasional)
- REPS1: neurodegeneration with brain iron accumulation 7 (OMIM:617916, 2/2)
- RFC1: cerebellar ataxia with neuropathy and bilateral vestibular areflexia syndrome (OMIM:614575, 22/27)
- RFC4: Morimoto-Ryu-Malicdan neuromuscular syndrome (OMIM:621010, 4/9)
- RHOBTB2: Early infantile developmental and epileptic encephalopathy (ORPHA:1934, occasional)
- RNASEH1: progressive external ophthalmoplegia with mitochondrial DNA deletions, autosomal recessive 2 (OMIM:616479, 2/4)
- RNASEH2A (ribonuclease H2 subunit A): Aicardi-Goutieres syndrome 4 (OMIM:610333)
- RNF13: RNF13-related severe early-onset epileptic encephalopathy (ORPHA:544503, occasional)
- RNF170: spastic paraplegia 85, autosomal recessive (OMIM:619686, 2/7)
- RNF216: cerebellar ataxia-hypogonadism syndrome (OMIM:212840, 8/10)
- RNU12: Congenital cerebellar ataxia due to RNU12 mutation (ORPHA:512260, frequent)
- RRM1 (ribonucleotide reductase catalytic subunit M1): Autosomal recessive progressive external ophthalmoplegia (ORPHA:254886, occasional)
- RRM2B (ribonucleotide reductase regulatory TP53 inducible subunit M2B): Autosomal dominant progressive external ophthalmoplegia (ORPHA:254892, occasional)
- RTTN: microcephalic primordial dwarfism due to RTTN deficiency (OMIM:614833, 1/3); Microcephalic cortical malformations-short stature due to RTTN deficiency (ORPHA:468631, occasional)
- RUBCN: autosomal recessive spinocerebellar ataxia 15 (OMIM:615705, 1/3)
- SACS: Autosomal recessive spastic ataxia of Charlevoix-Saguenay (ORPHA:98, frequent)
- SAMD9L: ataxia-pancytopenia syndrome (OMIM:159550); Ataxia-pancytopenia syndrome (ORPHA:2585, very frequent); spinocerebellar ataxia 49 (OMIM:619806, 5/5)
- SCAF4: Fliedner-Zweier syndrome (OMIM:620511, 1/8)
- SCARB2: action myoclonus-renal failure syndrome (OMIM:254900)
- SCN1A: Familial or sporadic hemiplegic migraine (ORPHA:569, occasional)
- SCN1B: Early infantile developmental and epileptic encephalopathy (ORPHA:1934, occasional)
- SCN2A: Early infantile developmental and epileptic encephalopathy (ORPHA:1934, occasional)
- SCN8A: Myoclonic epilepsy of infancy (ORPHA:86909, frequent); cognitive impairment with or without cerebellar ataxia (OMIM:614306, 1/1)
- SCO2: cardioencephalomyopathy, fatal infantile, due to cytochrome c oxidase deficiency 1 (OMIM:604377, 3/5)
- SDHA: neurodegeneration with ataxia and late-onset optic atrophy (OMIM:619259, 1/2)
- SEMA6B: epilepsy, progressive myoclonic, 11 (OMIM:618876, 1/4)
- SEPSECS (Sep (O-phosphoserine) tRNA:Sec (selenocysteine) tRNA synthase): pontocerebellar hypoplasia type 2D (OMIM:613811)
- SERAC1: 3-methylglutaconic aciduria with deafness, encephalopathy, and Leigh-like syndrome (OMIM:614739); MEGDEL syndrome (ORPHA:352328, occasional)
- SETX: spinocerebellar ataxia, autosomal recessive, with axonal neuropathy 2 (OMIM:606002, 39/39)
- SH3TC2 (SH3 domain and tetratricopeptide repeats 2): Charcot-Marie-Tooth disease type 4C (ORPHA:99949, occasional)
- SHQ1: neurodevelopmental disorder with dystonia and seizures (OMIM:619922, 1/2)
- SIK1: Early infantile developmental and epileptic encephalopathy (ORPHA:1934, occasional)
- SIL1: Marinesco-Sjogren syndrome (OMIM:248800, 7/7)
- SLC13A3: leukoencephalopathy, acute reversible, with increased urinary alpha-ketoglutarate (OMIM:618384, 1/2)
- SLC19A1: immunodeficiency 114 (OMIM:620603, 1/3)
- SLC1A3: Episodic ataxia type 6 (ORPHA:209967, occasional); episodic ataxia type 6 (OMIM:612656, 1/1)
- SLC25A22: Early infantile developmental and epileptic encephalopathy (ORPHA:1934, occasional)
- SLC25A4: Autosomal dominant progressive external ophthalmoplegia (ORPHA:254892, occasional)
- SLC25A46: pontocerebellar hypoplasia, type 1E (OMIM:619303, 2/4); neuropathy, hereditary motor and sensory, type 6B (OMIM:616505, 1/6)
- SLC31A1: neurodegeneration and seizures due to copper transport defect (OMIM:620306, 2/2)
- SLC32A1 (solute carrier family 32 member 1): Early infantile developmental and epileptic encephalopathy (ORPHA:1934, occasional)
- SLC33A1: Huppke-Brendel syndrome (OMIM:614482, 5/5)
- SLC35A2 (solute carrier family 35 member A2): SLC35A2-CDG (ORPHA:356961, frequent)
- SLC35B2: leukodystrophy, hypomyelinating, 26, with chondrodysplasia (OMIM:620269, 1/2)
- SLC39A14: hypermanganesemia with dystonia 2 (OMIM:617013, 3/10); Dystonia-parkinsonism-hypermanganesemia syndrome (ORPHA:521406, frequent)
- SLC39A8: SLC39A8-CDG (ORPHA:468699, frequent); SLC39A8-CDG (OMIM:616721, 7/7)
- SLC44A1: neurodegeneration, childhood-onset, with ataxia, tremor, optic atrophy, and cognitive decline (OMIM:618868, 3/5)
- SLC5A6: neurodegeneration, infantile-onset, biotin-responsive (OMIM:618973, 1/2)
- SLC9A1: Lichtenstein-Knorr syndrome (OMIM:616291, occasional)
- SLC9A6: Christianson syndrome (ORPHA:85278, frequent); Christianson syndrome (OMIM:300243, 3/7)
- SNAPC4: neurodevelopmental disorder with motor regression, progressive spastic paraplegia, and oromotor dysfunction (OMIM:620515, 5/8)
- SNF8: neurodevelopmental disorder plus optic atrophy (OMIM:620784, 1/1); developmental and epileptic encephalopathy 115 (OMIM:620783, 1/1)
- SNUPN: muscular dystrophy, limb-girdle, autosomal recessive 29 (OMIM:620793, 5/9)
- SNX14: autosomal recessive spinocerebellar ataxia 20 (OMIM:616354, 27/29)
- SOD1: spastic tetraplegia and axial hypotonia, progressive (OMIM:618598, 1/1)
- SOX4: Coffin-Siris syndrome 10 (OMIM:618506, 1/4)
- SPART: Troyer syndrome (OMIM:275900)
- SPG21: mast syndrome (OMIM:248900, 3/3)
- SPG7: Spastic paraplegia type 7 (ORPHA:99013, frequent); hereditary spastic paraplegia 7 (OMIM:607259, 41/43)
- SPTAN1: DEVELOPMENTAL DELAY WITH OR WITHOUT EPILEPSY (OMIM:620540, 5/13); developmental and epileptic encephalopathy, 5 (OMIM:613477, 2/3)
- SPTBN2: autosomal recessive spinocerebellar ataxia 14 (OMIM:615386, 2/3); spinocerebellar ataxia type 5 (OMIM:600224, 1/1); Spinocerebellar ataxia type 5 (ORPHA:98766, very frequent); 1 more
- SQSTM1: neurodegeneration with ataxia, dystonia, and gaze palsy, childhood-onset (OMIM:617145, 4/8)
- SRD5A3: SRD5A3-CDG (ORPHA:324737, occasional)
- SRPK3: intellectual developmental disorder, X-linked 114 (OMIM:301134, 1/1)
- STT3A: STT3A-congenital disorder of glycosylation (OMIM:615596, 2/2); STT3A-CDG (ORPHA:370921, obligate)
- STT3B: STT3B-congenital disorder of glycosylation (OMIM:615597, 1/1); STT3B-CDG (ORPHA:370924, obligate)
- STUB1: Autosomal recessive cerebellar ataxia due to STUB1 deficiency (ORPHA:412057, very frequent); spinocerebellar ataxia 48 (OMIM:618093, 11/17); autosomal recessive spinocerebellar ataxia 16 (OMIM:615768, 5/5)
- SUMF1: mucosulfatidosis (OMIM:272200)
- SYNE1: Autosomal recessive ataxia, Beauce type (ORPHA:88644, very frequent); autosomal recessive ataxia, Beauce type (OMIM:610743, 34/34)
- SYT14: Autosomal recessive cerebellar ataxia-psychomotor delay syndrome (ORPHA:284271, very frequent); autosomal recessive spinocerebellar ataxia 11 (OMIM:614229, 2/2)
- TAF1 (TATA-box binding protein associated factor 1): intellectual developmental disorder, X-linked, syndromic 33 (OMIM:300966, 4/8)
- TBC1D20: Warburg micro syndrome 4 (OMIM:615663, 3/7)
- TBC1D24: Myoclonic epilepsy of infancy (ORPHA:86909, frequent)
- TBC1D2B: neurodevelopmental disorder with seizures and gingival overgrowth (OMIM:619323, 1/4)
- TBCD: Early-onset progressive diffuse brain atrophy-microcephaly-muscle weakness-optic atrophy syndrome (ORPHA:496641, frequent); early-onset progressive diffuse brain atrophy-microcephaly-muscle weakness-optic atrophy syndrome (OMIM:617193, 1/7)
- TBCE (tubulin folding cofactor E): encephalopathy, progressive, with amyotrophy and optic atrophy (OMIM:617207); Early-onset progressive encephalopathy-spastic ataxia-distal spinal muscular atrophy syndrome (ORPHA:496756, frequent)
- TBCK: hypotonia, infantile, with psychomotor retardation and characteristic facies 3 (OMIM:616900, 1/6)
- TBP: spinocerebellar ataxia type 17 (OMIM:607136); Spinocerebellar ataxia type 17 (ORPHA:98759, frequent)
- TDP1 (tyrosyl-DNA phosphodiesterase 1): spinocerebellar ataxia, autosomal recessive, with axonal neuropathy 1 (OMIM:607250, 3/3)
- TECPR2: Hereditary sensory and autonomic neuropathy due to TECPR2 mutation (ORPHA:320385, occasional)
- TEFM (transcription elongation factor, mitochondrial): combined oxidative phosphorylation deficiency 58 (OMIM:620451, 1/1)
- TGM6: Spinocerebellar ataxia type 35 (ORPHA:276193, frequent); spinocerebellar ataxia type 35 (OMIM:613908, 4/4)
- TK2: Autosomal recessive progressive external ophthalmoplegia (ORPHA:254886, occasional)
- TMEM240 (transmembrane protein 240): spinocerebellar ataxia type 21 (OMIM:607454, 3/4)
- TMEM63B: developmental and epileptic encephalopathy 118 (OMIM:621250, 8/8)
- TMX2: neurodevelopmental disorder with microcephaly, cortical malformations, and spasticity (OMIM:618730, 3/6)
- TOP3A: Autosomal recessive progressive external ophthalmoplegia (ORPHA:254886, occasional); progressive external ophthalmoplegia with mitochondrial DNA deletions, autosomal recessive 5 (OMIM:618098, 1/1)
- TOR1A: early-onset generalized limb-onset dystonia (OMIM:128100, 1/1)
- TPP1: autosomal recessive spinocerebellar ataxia 7 (OMIM:609270, 7/7); Childhood-onset autosomal recessive slowly progressive spinocerebellar ataxia (ORPHA:284324, frequent)
- TRAPPC11: autosomal recessive limb-girdle muscular dystrophy type R18 (OMIM:615356, occasional)
- TRAPPC4: neurodevelopmental disorder with epilepsy, spasticity, and brain atrophy (OMIM:618741)
- TRAPPC6B: neurodevelopmental disorder with microcephaly, epilepsy, and brain atrophy (OMIM:617862, 4/4)
- TRIM8: Early infantile developmental and epileptic encephalopathy (ORPHA:1934, occasional)
- TRMT1: intellectual developmental disorder, autosomal recessive 68 (OMIM:618302, 2/2)
- TRPC3: spinocerebellar ataxia type 41 (OMIM:616410)
- TSEN2: pontocerebellar hypoplasia type 2B (OMIM:612389)
- TSPOAP1: dystonia 22, juvenile-onset (OMIM:620453, 3/3)
- TTBK2: spinocerebellar ataxia type 11 (OMIM:604432, 9/9)
- TTC19: mitochondrial complex III deficiency nuclear type 2 (OMIM:615157, 2/4)
- TTPA: Ataxia with vitamin E deficiency (ORPHA:96, frequent); familial isolated deficiency of vitamin E (OMIM:277460, 1/1)
- TUBA4A: spastic ataxia 11, autosomal dominant (OMIM:621226, 15/20)
- TUBB2B: Polymicrogyria due to TUBB2B mutation (ORPHA:300573, occasional)
- TUBB4A: leukodystrophy, hypomyelinating, 6 (OMIM:612438)
- TWNK: mitochondrial DNA depletion syndrome 7 (hepatocerebral type) (OMIM:271245); Autosomal dominant progressive external ophthalmoplegia (ORPHA:254892, occasional)
- TXN2: combined oxidative phosphorylation deficiency 29 (OMIM:616811)
- UBA5: developmental and epileptic encephalopathy, 44 (OMIM:617132, 1/7); spinocerebellar ataxia, autosomal recessive 24 (OMIM:617133, 2/2)
- UBTF: childhood-onset motor and cognitive regression syndrome with extrapyramidal movement disorder (OMIM:617672, 5/7)
- UCHL1 (ubiquitin C-terminal hydrolase L1): early-onset progressive neurodegeneration-blindness-ataxia-spasticity syndrome (OMIM:615491, 4/6)
- UFM1: leukodystrophy, hypomyelinating, 14 (OMIM:617899)
- VARS1: neurodevelopmental disorder with microcephaly, seizures, and cortical atrophy (OMIM:617802, 1/2)
- VLDLR: cerebellar ataxia, impaired intellectual development, and dysequilibrium syndrome 1 (OMIM:224050)
- VPS11: leukodystrophy, hypomyelinating, 12 (OMIM:616683); VPS11-related autosomal recessive hypomyelinating leukodystrophy (ORPHA:466934, very rare)
- VPS13D: autosomal recessive cerebellar ataxia-saccadic intrusion syndrome (OMIM:607317, 7/12)
- VPS41: spinocerebellar ataxia, autosomal recessive 29 (OMIM:619389, 2/8)
- VPS50: neurodevelopmental disorder with microcephaly, seizures, and neonatal cholestasis (OMIM:619685, 1/2)
- VPS53: pontocerebellar hypoplasia type 2E (OMIM:615851, 12/12)
- VWA3B: spinocerebellar ataxia, autosomal recessive 22 (OMIM:616948)
- WARS2: parkinsonism-dystonia 3, childhood-onset (OMIM:619738, 1/1); WARS2-related combined oxidative phosphorylation defect (ORPHA:572798, frequent); neurodevelopmental disorder, mitochondrial, with abnormal movements and lactic acidosis, with or without seizures (OMIM:617710)
- WDR4: Galloway-Mowat syndrome 6 (OMIM:618347, very rare)
- WDR45 (WD repeat domain 45): Beta-propeller protein-associated neurodegeneration (ORPHA:329284, frequent); neurodegeneration with brain iron accumulation 5 (OMIM:300894)
- WDR73: Galloway-Mowat syndrome 1 (OMIM:251300, 12/12)
- WDR81: cerebellar ataxia, impaired intellectual development, and dysequilibrium syndrome 2 (OMIM:610185, 2/2)
- WSB2: Luo-Agrawal neurodevelopmental syndrome (OMIM:621552, 1/5)
- WWOX: autosomal recessive spinocerebellar ataxia 12 (OMIM:614322)
- XRCC1: spinocerebellar ataxia, autosomal recessive 26 (OMIM:617633, 1/1)
- YIF1B: Kaya-Barakat-Masson syndrome (OMIM:619125, 1/6)
- YRDC: Galloway-Mowat syndrome 10 (OMIM:619609, 1/2)
- ZFHX3: spinocerebellar ataxia type 4 (OMIM:600223)
- ZIC1: craniosynostosis 6 (OMIM:616602)
- ZIC2: holoprosencephaly 5 (OMIM:609637, 1/1)
- ZMIZ1 (zinc finger MIZ-type containing 1): neurodevelopmental disorder with dysmorphic facies and distal skeletal anomalies (OMIM:618659)
- ZNF335: microcephalic primordial dwarfism due to ZNF335 deficiency (OMIM:615095)
- ZNHIT3: PEHO syndrome (ORPHA:2836, frequent); PEHO syndrome (OMIM:260565)

Genes in whose patients this phenotype was looked for and not seen (4):
- DCLRE1B (DNA cross-link repair 1B): dyskeratosis congenita, autosomal recessive 8 (OMIM:620133, 0/3)
- LYRM7 (LYR motif containing 7): mitochondrial complex III deficiency nuclear type 8 (OMIM:615838, 0/7)
- NOTCH2NLC (notch 2 N-terminal like C): essential tremor 6 (OMIM:618866, 0/1)
- SPTAN1 : spastic paraplegia 91, autosomal dominant, with or without cerebellar ataxia (OMIM:620538, 0/3)

Further genes annotated to more specific terms (43):
AARS1 ARF1 ATXN7L3 BCL11A BTD CACNA2D2 CAMLG CCDC88C CHD8 CHP1 CLTC CNTNAP2 COG3 COX20 CUL4B DBR1 DLG4 ERCC2 GTF2E2 GTF2H5 LAMA2 LMX1B LONP1 LRRC7 MME
MPLKIP PEX6 PLAA PLP1 QARS1 RNF113A RORA RPS6KC1 SC5D SCYL1 SNAPIN STXBP1 TAF4 TARS1 TUBB VPS4A XRCC4 ZPR1
